NFYC (nuclear transcription factor Y subunit gamma)
Homo sapiens, ChEA3 tissue library, retina

Content: genes co-expressed with the factor in samples of this tissue

Co-expressed genes (300):
INTS9, AMBRA1, RBM4, TMEM52, MTMR14, ZBTB48, FUOM, RP11-91P24.1, RAPSN, POMT1, AC121251.1, PLCD1, YIPF1, EEFSEC, IFT122, MINDY4, CACFD1, SMYD5, GPX7, COQ4, RPRM, MTHFR, TBC1D14, FBXO6, KLHDC8B,
NXN, DELE1, ZNF511-PRAP1, RP11-572P18.1, SEMA4A, PLXNB1, RP11-374M1.9, COQ8B, QARS, RPS28P7, SSR2, ABHD14B, ERGIC3, GSTK1, CDKN1C, ATP5MC2, ISYNA1, TBC1D13, DLK2, AC005682.6, CLCN2, POMZP3, ENTPD8, UNC13D, RPS15AP6,
OCA2, RP5-1115A15.2, PGAM2, C14orf93, AAAS, HCRTR2, DPM2, CYP2W1, MRPS18A, SLC5A6, LARGE2, YTHDF1P1, IL11RA, PRAP1, SMIM1, ZDHHC4, PTH, UPK3A, SMO, LRRN2, DCPS, ADRA2C, SOX10, DIS3L2, ASPG,
KCTD14, FAAH, ACY1, TPRN, TMEM51, CTC-435M10.3, COMMD9, RTKN, PRSS33, SLC16A8, BTC, KRTCAP3, FAHD2B, SMARCE1P5, BAIAP2L2, KCND2, EHMT2, ZNF517, LIPE, CDHR5, OXER1, AKR7A3, CCDC74A, TJAP1, SLC29A4,
CCDC167, RP11-281O15.7, TCEA1P3, SOSTDC1, SLC18A3, ABCB9, LRRC41, SARDH, DUSP16, URAHP, CPZ, DOCK7, HLA-U, STX8P1, PRKCQ, RPL36AP29, ABCA2, SCAP, AC093787.1, HACL1, MON1A, SEMA4C, DGAT1, GPANK1, EIF3H,
TMEM255A, RBP1, CCDC97, SLC19A1, WDR81, TMEM125, ADAD2, PTK2B, MST1R, LRCOL1, HTR2B, TRIM47, SLC45A2, SLC4A2, ECHDC3, CYP27A1, CYB5R2, IFTAP, ALDH4A1, ARAF, MAB21L2, LDHAL6EP, TATDN2, CABCOCO1, HIGD2A,
PUF60, MMS19, HACL2, TMEM216, SFRP5, CLEC18A, ITPKB, GSX2, TMC6, TYR, EPHX3, MINDY1, RWDD3, NSFL1C, SERPINF2, KLK11, ACER1, GPX4, RPL29, AQP11, HS1BP3, TMEM98, TMEM139, AP4M1, PSKH1,
CRB3, AC144568.4, RP4-740C4.5, TRAPPC2L, TMEM191B, PRMT6, AGTRAP, FAM178B, RP11-43P8.2, TTLL4, CD79B, FAM151A, CDH3, AC090505.5, RPL37P15, TMEM109, SEMA4G, NUDT14, CCDC8, TNFRSF14, ARMC8P1, SLC16A14, TSKU, CLTRN, FNTB,
ABC7-42391500H16.4, ARMH1, SLC13A3, FOLR1, TM7SF2, CAND2, RP11-639F1.2, PCDHGA4, CSPG5, YIPF3, CA4, SMPD2, ASB12, KYAT3, XXYAC-YRM2136_A.2, ACAD10, STYXL1, PRR5, RNF123, CTDSP1, ST3GAL4, DXO, LCN10, ABHD4, NANOS1,
GPSM1, TOM1, SHISA5, CHADL, CLIC3, TMEM120A, MYG1, BAG6, LCN12, NCCRP1, SLC24A5, KCNQ4, RAB38, AKR7A2, SLC12A7, ERMN, UFC1, GPRC5C, TMEM205, AC007325.2, TMEM147, SREBF1, GPR143, C14orf180, SYCN,
RHOF, MFRP, TMEM135, PHETA2, DNAJC4, PCDHGA3, COMMD6, EEF1G, DGLUCY, IGFALS, ZNF16, SLC7A5, TMEM151A, ACOX2, LRP5, ATP13A1, POLL, TREX1, GNPDA1, RP11-359M6.2, INPP5K, NAPRT, CBX3P7, AKT2, B4GALT3,
DENND2A, HSD17B11, OPLAH, SMOX, ESPNL, MGST2, RP4-539M6.19, RILP, RP11-561N12.5, TBPL1, CSF1R, LSR, BAIAP2, HYAL3, TMEM179B, NDUFB4, HORMAD2, VPS52, CLDN19, SLC22A8, ECH1, ASAP3, LPCAT3, LRRC20, AC004057.1
